Organism: Saccharomyces cerevisiae S288C
Source: Gene Ontology annotations
Aspect: biological process
Evidence codes: IBA biological aspect of ancestor; IDA direct assay; IGI genetic interaction; IMP mutant phenotype

Genes annotated directly (5):
- GUP1 (O-acyltransferase): involved in, IMP PMID:10931309
- FPS1 (Fps1p): involved in, IDA PMID:12486125; IMP PMID:22593571; IMP PMID:23475614; IBA
- STL1 (glucose-inactivated glycerol proton symporter STL1): involved in, IMP PMID:15703210; IMP PMID:17434487; IBA
- AQY3 (Aqy3p): involved in, IBA
- GUP2 (putative O-acyltransferase): involved in, IGI with GPD1, GUP1 (part of cellular hyperosmotic salinity response) PMID:10931309

GO term: glycerol transmembrane transport
The directed movement of glycerol across a membrane. Glycerol is 1,2,3-propanetriol, a sweet, hygroscopic, viscous liquid, widely distributed in nature as a constituent of many lipids.
Identifier: GO:0015793
Parent terms: is a polyol transmembrane transport; is a carbohydrate transmembrane transport
